leukocyte (part 3 of 3)
Homo sapiens, Harmonizome dataset TISSUES Text-mining Tissue Protein Expression Evidence Scores

Any of the blood cells that are colorless, lack hemoglobin, contain a nucleus, and include the lymphocytes, monocytes, neutrophils, eosinophils, and basophils. (BRENDA Tissue and Enzyme Source Ontology, BTO_0000751)

Set type: tissue
Association: protein-tissue associations from automated text-mining of biomedical literature
Measurement: association by text-mining

Genes, continued:
PCMT1, IDI1, CKAP5, VPS45, GSE1, FZD7, PTGR2, RHCG, GPSM3, GPC4, KCNH6, IMPA2, PHF2, PTCH2, SNX5, ZFYVE1, EFR3A, TXNRD3, KDSR, ADAMTS9, ATP6V1A, PLK3, MARK4, A3GALT2, MT-ATP8,
SRSF4, USP8, RPL8, PMPCA, PPFIBP2, SREBF1, KIF23, PI4KB, PPARGC1A, CKS1B, PIAS2, P2RX2, ROPN1, TFPT, NEIL2, SESN1, RSU1, ZFAND5, CENPB, TRPV2, KLHL6, SEPTIN9, PIWIL1, CHODL, EYA3,
CENPA, TLCD2, FXR2, NIPSNAP3B, CALML5, GIMAP6, SALL4, LTBP1, B4GALT7, PTPN14, FAM181A, MUL1, FANCL, MYH10, GNRH2, SFTPA2, TAF6, FTSJ1, PDPR, CACNA1H, GNL3, MBNL1, FOXN2, AZIN1, CBX8,
ITIH2, PAICS, NT5C1A, ZNF713, CRIP2, MED26, RPL10, GLCE, SSBP1, SLF1, SLC37A3, ARHGAP9, H1-1, RBM23, COLEC10, EIF3C, CENPE, SIN3B, TOMM34, MSI2, HSPB3, SLC39A4, CDH17, RTP2, PVALB,
SPATC1L, LYRM9, SLC25A19, SLC35A5, FRMD4B, FCGR1CP, PPP2R5A, TMEM200C, PYM1, KDELR1, TMEM200A, PCYOX1L, SMC1A, RPS9, ME3, WARS2, RPL13, AFF4, PARP4, RB1CC1, UBTD2, C1QTNF6, SULF2, MS4A7, HUNK,
MYO18A, SYTL1, CDK19, ZBTB20, MMEL1, NEIL3, ADAM9, MKKS, NR1I3, NDFIP2, CDC42EP5, CLPP, YWHAZ, ABCF1, GNB1, BHMT2, SEC61A1, CALHM6, LRRC23, LYPD3, SCO1, SDHC, GAB3, RASSF6, RRN3,
HELLS, RAN, TMEM126A, HELB, CERS6, PON3, UBE2Q1, BLACE, IRS4, GGT6, IFRD1, TUSC2, AK3, FILIP1L, HMSD, SLC7A2, TMEM64, BCS1L, MBNL2, UGP2, CD300LB, ZNF384, CDC45, DUSP4, RWDD1,
GGTLC1, PFKFB1, LIMD1, NAV3, SHCBP1, ARL17B, NBR2, OR52J3, GCN1, PABPN1, HOXA2, EML4, NISCH, SESN3, MNAT1, RBP1, YY2, SYT2, ZNF253, STX5, SMARCE1, RAB2A, P2RY10, TMEM109, LIPG,
HYI, POLR1A, PKIB, TOGARAM1, EZH1, GGT5, GFUS, MCPH1, GAP43, DSG2, RNMT, PSMA6, COL14A1, THRAP3, GGT7, PIK3IP1, KCNJ12, GFPT1, EPM2A, CALB2, PHPT1, UGT2B7, DRAM1, KCNB2, NMB,
LRRC8D, NDUFC2, TGM6, STEAP4, SPOP, BTF3, MPLKIP, GOLM2, PI16, COBL, DAP3, CA10, KDM4D, KIF4A, GRPR, GEMIN4, ISYNA1, BRD3, GPR34, CLN6, CELA2A, MCCC1, IGHV1-3, INPP5J, DUX4L8,
MAX, CYP20A1, NDC80, ADD2, TRPM1, NFU1, ASL, THBS3, ITM2C, SLC1A1, POMP, CITED1, TXNL1, TACR3, DACT1, ISL1, GPHRB, TMEM185A, IGLC7, EHMT1, SRSF11, PALD1, KCNN3, CCNK, RGS7BP,
EHD3, MPZL2, KYNU, OLIG1, CRYBG1, PRR7, POLA1, SDHA, LLGL2, HNRNPCL1, KRT222, ANP32A, CHGB, BCAS3, SLC14A2, CHRNA10, NDRG2, IGFBP7, NDUFB1, RXFP1, DACH2, ATP9A, ATP5PO, ABTB1, KLF8,
CDH26, BRPF1, CLPB, SFN, ATP4B, FADS1, GPHRA, IGHV3-13, FOXD2, EBF2, TM4SF1, RBX1, ZMAT3, RMDN2, GANAB, MS4A4A, ADAP2, POFUT1, ACVR1C, FBXL2, ASPH, TRIM8, CCT2, WDR36, LARP1B,
SOX6, EXOSC8, HHIP, PSMB6, TRBV23-1, PRRG2, ATF7IP, GOSR2, AQP9, MAPRE1, SF3B1, NDUFA13, BLVRB, PPIL2, TRAFD1, LPXN, TTI1, MIR203A, SESN2, RAB25, NCAN, STXBP6, RAPGEF4, LARS2, CST8,
POLE, GPT, PLA2G2E, C1QC, HIF1AN, KAT7, RNF4, MAGEB18, SMARCA5, DOCK9, PLEKHN1, AP3D1, ADH5, BRINP3, MAP1S, ABCD1, RGL1, CDC40, PRAMEF10, MS4A6A, PODXL, GPD1, DDIT4L, RCOR1, MTMR12,
GRM7, PTF1A, RPL32, LHX4, NR2C2, TBCD, ABCA5, TP53AIP1, LINS1, CSNK1A1, ALG12, MSMP, PPT2, TMA7, GTSE1, GNPDA1, EHD1, RPL29, TNP1, CRYGN, ZBTB25, SRSF9, CFAP90, MAN2C1, EPB42,
RPS14, ELK4, OMA1, PLEC, TRPV4, EIF5, PEX10, TBX19, TARDBP, ACD, UBE2I, SLC20A2, OXER1, RANBP3, FBLN2, BEST2, GLRX2, UCHL3, PLAGL1, E2F7, MAP1B, CLEC4F, DLD, STK39, PANK1,
ATP6AP1, MTF1, HOXB9, LRCH1, GSDMC, ABCA6, SPRYD7, SYDE1, TEF, CNOT7, BUB3, RAD54L, IGFBP5, NLRP8, EMB, PDE1C, PKD2L1, ELOVL4, SRR, POPDC3, SYT7, ITM2A, ST6GALNAC3, PRKAA1, SLC27A1,
ING4, PDE8A, ACTR6, MIR107, LDLRAD4, SLC39A1, SIRT6, METRNL, INTU, B3GAT2, ARPC3, PSG9, OXGR1, ATXN2, DKK2, DUSP12, NUB1, SLC18A2, ZFP30, KREMEN2, EIF4G2, EMP3, ANGPT4, LENG9, DEF8,
LAMA4, EDN3, CPNE2, GALNT12, DAAM1, ARHGAP27, CXXC1, AS3MT, ZBTB4, UIMC1, MYO10, OR1J1, ATP7A, SMOX, PRKCI, NET1, PSMG3, GALP, SCD5, IGHV3-53, DGKQ, VTI1B, LYPLA1, DPF3, PARD3B,
NEURL1B, OLFM4, EBNA1BP2, KCNA3, GNAT3, PSMB4, AFF3, SRD5A1, ATRX, TP53BP2, COX4I1, HEY1, CCDC88C, SPEG, PCF11, LTK, MGST1, NAA25, SPIDR, RPL41, PRCP, RILP, YRDC, NLRC3, VAMP3,
MIR15B, RAI14, DUSP16, EYA2, TXNDC17, RECQL, PROP1, SCGB3A2, RALB, RMI2, SLC9A2, SUGCT, DCP1A, AMPD3, DCLRE1A, SYF2, SSTR5, SMAD9, MAP3K13, UBA1, PPM1E, MEIS2, CHAF1A, GIMAP7, FNBP4,
CACNB4, CRTAP, RBM14, NPSR1, ADAM19, KDM1B, GCGR, DDX46, TXNDC12, CRIP1, MYDGF, MMP24, DCAF7, RPL13A, USP2, NRCAM, ABCB8, ZC3H7A, SERP2, PIR, THNSL2, FYRD1, CLDN11, EFNA4, ASAP1,
SYTL3, BBS1, SHROOM2, RPL6, SLC22A8, PCTP, RPS17, NRG4, SGMS2, ANK2, PRPF8, STARD3, CAVIN1, ANKRD49, CCNG1, RRBP1, RLBP1, CDC27, CGB7, TCEAL4, MED4, NFAM1, SNX20, PRM2, SUB1,
KDM6A, ZNF75CP, USP1, CGB5, ZMIZ1, L3MBTL1, RRM2, OCM, CLEC4G, MAPK7, ELP2, TMPRSS4, PHF1, ABCG4, CAB39L, TSPAN14, STIP1, IGHV3-48, BTBD2, PDSS1, BAG4, RUVBL1, ANKRD55, CERS2, IGHV4-61,
ECT2L, PTX3, PRPF18, CDC42BPG, SRPK1, CPNE3, BTNL8, RNF114, PRB3, MPP1, FSTL3, DUOXA2, KATNA1, SLC35C1, FSTL1, SLC46A2, RAB9A, GBP4, GTF2H1, HS6ST2, SREBF2, SLC19A2, TXN2, RPL31, ZNF75A,
PILRB, OXR1, CCDC26, HNRNPH2, RBBP9, ZC3H13, USP21, NTN4, RPS6KA3, NUCB2, SMNDC1, CGB3, IGIP, UBE3A, RFC3, CGB8, CHRD, SLC12A3, EIF5B, ADAMTS5, OCM2, APOD, HEPH, U2AF1L4, ADCY7,
DEFB129, SKI, ZNF300, FLRT3, EXOSC9, NAGPA, PSD3, GIPC2, DDX11L8, HTRA3, RCL1, DUSP23, CT83, SLC45A2, WTAP, PTRH2, DNAAF9, FBLN1, HSPBP1, SARM1, COL23A1, CDC23, ARHGEF2, SECISBP2, CDC7,
GRIA1, ZNF24, FAM161A, TRBV30, CTNNA1, GUCA1B, NEK1, COX6A1, HCST, SARNP, CYP7A1, GATAD2A, USP25, C9orf78, ARAP2, WIF1, RBM4, CTCFL, ZEB2, BIRC8, RPS24, ECM2, PLAG1, TNK2, ELAVL2,
FZD8, PFDN1, TBX20, TRGJ1, SCAP, RALGDS, GRK3, GATM, DDX53, PDZD2, RAB38, MAPKAPK3, SIK1, POU5F1B, POLR2A, TEX28P2, TEX28, VPS25, EIF2B5, TAF10, MAGEA9B, MAGEA9, ZNF10, SMTN, SLC16A7,
AFM, SYTL2, DEFB126, SMAD1, PSMD4, ITIH1, MATR3, ACTR1A, CDK11A, PRSS33, XKR9, PINK1, RUVBL2, RMDN3, ISCA1, SETDB1, RPL12, BNIP1, RBFOX1, MAGED1, FBXO41, MSS51, BMPR1A, GM2A, SGSM3,
ADAM2, EFEMP1, VWA5A, DDX39A, ITGA1, MSH5, KIF1C, UACA, BTRC, ABCD3, NAPA, CMPK2, UBR1, KLK6, ARL4C, TRBV2, EXOSC5, ARF5, TCP11, SMARCA1, MGARP, SNN, DZIP3, NAPSB, PHACTR3,
NOP56, KCNK2, SCARA5, NXPE4, NMNAT3, NBPF12, UNC5B, LCN8, MPZL1, DDIAS, ZNF385B, NOLC1, GPRC5A, TPM4, STXBP1, AHRR, SIRAL2, RAB37, RPL7P32, RPL26, ABCC2, ERMN, LRIG2, PIRT, MICAL2,
AKAP11, PABPC1, ADARB2, EXOC6, GAMT, HINT1, OR10K2, RPL30, MYL10, DPH1, GMPPA, FXR1, RIPOR2, YWHAG, RABL2A, RABL2B, WNT4, ASF1A, FDX1, BSND, ATF5, GALNT6, MC5R, EPS15L1, ADD1,
KRT38, PPP1R18, STARD10, ATP10D, DPF1, DNAJB9, TASL, FZD9, NTM, PGBD3, FBXO33, PIEZO1, RNF7, TP53BP1, TNS2, CIAO1, SOCS6, WDR3, GBX1, ITSN2, DYRK3, NUDT6, SSBP3, TOP1MT, KLF12,
BCCIP, GSDME, TAGAP, ATP9B, D2HGDH, CSE1L, RAD9A, ABCG5, ZNF7, PLCB3, APOBEC4, SLC7A4, CACYBP, ATP2B2, NAA10, GAPVD1, SLC25A31, SMAD6, ME2, DRG1, PARK7, RAD54B, FDCSP, BATF2, EIF2A,
MYL9, BTBD9, ENPP5, HTR7, SRP72, KCNA2, LIX1, PMM1, MIR9-1HG, KRT13, RPS4Y1, HERPUD1, DNAJC9, CCT6A, SLC38A10, PSME4, ATP5F1B, EN1, GJB2, HMX2, HHEX, ACYP1, MYL11, ST13, VPS37D,
RCBTB2, ADGRL4, CCDC28A, ZSWIM1, MLXIPL, GJB1, KIF21B, PRELP, CALCRL, ME1, PSMA3, HIPK1, WNK2, YJU2, FAM120B, ABI3BP, AMT, PLA2G4C, SLC35B4, EEF2K, HSFX2, PLCD1, HSFX1, ZNF683, ITLN2,
PNLIPRP1, MPST, MIR363, PLAGL2, FASTKD4, ACYP2, LRP11, BLID, HSFY1, HSFY2, DHH, CHD6, IL37, EFL1, PTPRR, RIN2, HTR2B, LARP7, COXFA4, ATF7, DSCR8, FTCD, ACBD3, DDX1, TARS2,
MBD5, AIG1, TOMM22, PTPRE, TRIM44, TEX14, HS3ST2, PSMC3, MCFD2, METTL6, NMT2, SRSF10, F2RL2, FDXR, PLD4, UBIAD1, RNF6, HLTF, NCAM2, CDK10, PKD1L3, PSMA1, GLDC, CAPSL, STXBP5,
SNORA29, COX4I2, SCGN, ALDH3A1, UBE2D1, RERE, PSMC1, CEP290, RPGRIP1, GNE, TRIB3, EXO5, SCNN1B, FBXO43, ATP8B4, CPSF4, DNAJC17, RPL27, CRYBB1, VRK2, SULF1, TRMT10A, SMARCD3, XIRP1, GOLM1,
ACTR2, TBC1D25, COQ8B, RBBP5, DCP2, SLC7A1, OXCT2, PLSCR4, LTBP4, KLK2, CYFIP1, KARS1, RAMP1, MVD, DNAJC5, FXYD6, TWSG1, CARD6, PCGF1, RPH3A, RPAP2, ASB10, CAMKK1, EEF1B2, SIRT5,
RAB11FIP1, CDC123, ESCO2, SCX, SULT1C2, RHOJ, COL25A1, HAT1, RDH5, PAGR1, BOP1, ATP6V0D1, SEMA3E, DGKG, EIF4A3, MARCHF4, GNG10, TRGV1, TDRD7, VAMP4, ZIC1, CREBL2, SERPINA7, KIR2DL4, PRKACB,
PANX2, TMEM183A, MREG, NEK8, CPQ, UBE2G1, ZNF45, SLFN13, NT5C3A, FERMT2, FGF5, TMT1A, LRFN5, SLAMF9, TGIF2, NAALAD2, TPSG1, THOC5, SLC25A36, PPP1R15B, SMC3, TC2N, MAN1A2, TRO, MED31,
NCOA1, SLC28A3, FUNDC1, VAMP8, PRRC2C, LIMA1, BDKRB2, FARP1, ACVR1, ZNF107, CYB561, CSRP2, ASIC1, TMEM129, ALOX15B, PRAMEF20, RBM5, RAB11B, DLGAP5, CLTCL1, GABPB1, ADM2, CSDE1, MAPK12, TRAM1L1,
PDCL3, KIF9, SCN3A, SATB2, TECPR2, NOP14, CACNB3, BTN2A1, BCAN, PARP3, L3MBTL3, RYBP, EGFL6, DHRS2, ALDH4A1, SF1, NDRG1, CSNK2B, MED12L, C11orf21, SERPINF1, ENAM, HIVEP1, SELENOW, SUPT4H1,
LURAP1, TMEM131, TAX1BP1, GPR37, METTL14, CSGALNACT1, CEP55, RDM1, ZCRB1, UBA3, RGS13, RNF185, FAM50A, IPO8, OXCT1, DEPDC1B, MTX1, FRS2, DEFB127, MRPL23, CFAP74, LYRM4, SNX7, RPL3, HSPB8,
SKA3, CHRNB1, TRIM62, PGLS, ZFPL1, MLST8, CLTB, PCCB, NCOA5, DEPDC5, RHBDF1, ELP5, MRPL1, ITPRIP, PLAC8, ENPEP, ARHGEF16, SNRPB2, MYLK2, USPL1, SLC25A20, OSBP, ZFYVE26, ZNF699, SRP19,
RBMXL1, ARF4, MYL7, ANKRD23, FAM193A, DCAF17, FBXO7, SMR3B, SUMO1, FAP, PLSCR3, SLC67A1, PIP4P1, VDAC2, HOXD11, GAS1, MAK16, DMRTA1, KHSRP, NR1D1, TEX11, PRPF3, SLC4A1AP, RGS12, C4BPA,
TRGC2, CPAMD8, PRPH, ECE1, SLFN11, RXFP2, SLC22A7, AKAP9, GRIK1, ANGPTL2, KRT6A, PSTK, TPM3, F8A1, F8A2, WBP11, L2HGDH, KLF5, MGST2, PRKG1, NR2F6, ZNF324, ARID3C, FLYWCH1, ELOVL6,
ADPGK, BUD31, WDR45, EBF3, MPV17, RIMS3, PHAX, NT5DC3, ZBTB24, TRIM47, ZNF423, KCNAB3, GJC2, GSTM4, NSMCE3, NDST1, BZW1, BIN1, FABP6, RAD51C, HS1BP3, SLC17A7, EXOC2, CCT8, CRTC1,
PTGER3, UBE2G2, OAZ2, PITPNM3, CNTNAP3, MLLT6, NSFL1C, IGHA2, ASCC3, HTATSF1, TIMM23B, KRTAP9-3, HEATR1, MIR26B, ERI1, SMURF1, NDEL1, CHST7, GP1BB, RBP4, CORIN, C6orf89, TMEM176A, CMPK1, APOC2,
GNS, CLDN18, GRIN3A, YIPF1, PGPEP1, ALDH3B1, RHOF, CNPY4, ST3GAL3, IGHV3-7, DYM, CFAP410, CA13, CENPS, PHLPP2, HPCAL1, MBNL3, KRT31, APOBEC1, GNPTG, ECSIT, BCL7C, C4B, DHCR24, EPS8,
SLC25A46, CCPG1, ELOA, SCAI, GHDC, ABCG8, PDZK1IP1, HSPA12A, UFC1, RBMX, DDHD2, DHX36, PPP2R2D, IPO5, SNX17, PICK1, LPAR6, MS4A8, CDNF, PYGO2, NFX1, PLA2G2F, BMP5, TOX3, CARMIL2,
PLPP4, KAT2A, SMPDL3B, GABRQ, CEACAM4, SSTR1, LMTK2, GDF1, DDX10, TREML4, AEBP1, ZBTB21, NRGN, IGF2BP3, B4GALT5, PBX4, PRPF39, OGN, SPRY2, ASPRV1, LRRC4C, RAX2, COCH, GRHPR, SCAF11,
DCP1B, COL26A1, PSORS1C1, VASH1, IGLC1, RHOBTB2, CNOT6L, CHST11, LILRA5, ZBTB7A, ARGLU1, RBBP6, SLC9A5, VSIR, ACSM3, RSRP1, CREB3L2, SNCA, SLC44A1, SLC9A6, DERL3, AGFG1, SUDS3, TEAD2, HOXD4,
DCAF13, CLDN4, RABGAP1, SERBP1, SCRIB, LRR1, TRAP1, CBY3, ASCL3, CRPPA, ATG14, TRAIP, ELMO1, SPIN4, NEFH, SNX19, UPF3A, CRYBG2, LKAAEAR1, DCUN1D2, RASL11B, EXOC3, PKNOX2, PTPN18, PSAP,
SFMBT1, ZNF446, IVNS1ABP, TCERG1L, CLECL1, FBXO5, RHOD, PRSS8, GMPPB, TPPP, PKD2, ASH2L, MYG1, RNF144B, EIF6, DIP2B, MAGEC3, CEP135, GET4, ALDH7A1, SOAT2, FARSA, CTSF, STC1, MAOA,
RNF111, CMBL, GULP1, H2AZ1, DHX33, MRTFA, FTHL17, RAB3GAP1, HNRNPA3, RAI1, ETNK2, SQLE, INPP4A, MRGPRX2, ATG4B, TRIM15, TRIM10, SLFN5, MAP1LC3A, RBM3, USP7, UBE2J2, ADCY9, RPS8, SLC38A1,
LAMC1, CPEB1, EHD4, FGD6, SUMF1, NDUFB11, NUDT10, PARVG, GET3, TMEM26, ADCYAP1R1, ARHGAP42, ACSL1, PPP1R26, XG, OASL, TM4SF5, MIR25, IL11RA, OVGP1, SIAH2, TSPAN32, ANKRD2, RPGR, IGLV1-50,
GCSH, HSPA4L, AARS1, ZPBP2, IGHV1-18, ZWINT, RGN, KCNK18, H3C7, H3C8, H3C4, H3C12, H3C11, PRR20C, PRR20E, H3C2, NDUFS4, LUZP6, AKAP3, HES1, OR10J5, LRP8, AQP5, CYBRD1, AGK,
RESP18, PXDN, SMARCC2, CLDN24, OR3A2, GMFB, CFHR1, ENTPD6, APOC1, SUFU, SCN1A, KPNA1, RPTN, HSD11B1, NALF2, ATP10A, HES2, CCDC32, OTULIN, PSMD10, KLHL2, SBK1, WTIP, BLVRA, STK33,
NSDHL, NSD3, RNASE8, QRFP, CYTH3, CNN3, SPRY4, MOV10, PAX6, ALDH1L1, SVEP1, TMPRSS6, ACACB, TRIM26, MTCH2, MIR186, FGF8, DDX3Y, KCNJ10, MYLK3, FBXL5, NAPRT, SNRPA1, PSME2, IGHJ5,
IGHJ1, IGHV3-43, IGHV3-15, TMEM39B, LRRIQ4, LSM2, IGLJ7, IGLJ5, RTL6, IGHV3-64, CYP3A5, COG1, RPL36AL, LAMB4, LYPLA2, HPS4, PSMB2, BMP3, COPS3, DNASE1L1, MIR346, IL36R, SPACA3, ASCC2, RNF168,
CKB, CCR10, RCOR2, SNTB1, KCNS3, CHFR, SLC10A1, SYN1, CIAO2A, TSSK4, RIMS1, C11orf40, TNR, OPN4, NIPA2, RESF1, HNRNPF, ATP1B1, CSAG1, THOP1, CNN1, PLEKHF1, SORBS2, MAST3, CUL4B,
SLC60A1, ZNF345, PKP1, AKAP4, AHCYL2, CCNB2, ARPC2, ENDOD1, UQCRQ, GLIS3, GOLGA3, PCDHA2, PIP5K1C, INTS8, MAGEB1, AGPAT2, HAPLN3, OR4N4, GRM1, SRMS, ZKSCAN3, ALDH3A2, ADAMDEC1, ATP6V0C, MICU1,
DBF4, FERMT1, LCTL, PSMB7, CLEC2A, IGHV4-31, NXN, RCN2, SF3B2, IGKV1-17, PCDH15, SGTA, RBCK1, H3C6, HABP2, ADGRF5, AKR1C1, MEGF9, UGT8, SRGAP2, CEP43, EPSTI1, MRM2, HYAL3, PLEKHG2,
DEXI, XPO5, ITGA10, OSBPL5, TMEM51, PIWIL4, DPP6, S100A14, BAG2, IL36B, NR1H2, GPR22, CYP2F1, PPP1R14B, RCN1, YDJC, IL17B, ARL8B, SLC14A1, STEAP3, DDX47, ZMYM3, EFNA2, TMLHE, CRTC2,
LAPTM4B, CST5, CASP8AP2, TUBB4B, PSMD14, ZNF160, STT3B, FLII, DOLK, KL, TRNAU1AP, PMCH, CUTA, KRT9, RTN4R, CLIC2, WDFY3, ADRM1, LY86, CHRDL2, GPRIN3, MPHOSPH9, PNPO, CRAT, RAB33B,
CRCP, ACTG2, MELTF, ADCY8, SLC4A2, H3C3, P4HTM, CABLES1, GPSM1, GLP1R, CSHL1, MACF1, CPT1A, HOMER1, H3C10, PRR20A, TFAP4, SPHAR, PCDH18, TIMP4, GPC2, NPPC, ISCU, MTNR1A, RARG,
MMP15, LRRC8E, GIPC3, SAMD8, NOP58, ESF1, GNA13, ARL4A, LACTB, LDB2, OTX1, CCT7, MBD1, CER1, TIPE2, TSPAN5, KCP, RAPGEF6, CLN5, TNNT3, PADI3, SLC17A8, CALML3, LMCD1, MASTL,
GINS1, BTG4, H3C1, PORCN, FFAR1, TUBB6, ASB8, NPEPPS, OPTC, RECK, IFRD2, NIBAN1, CCDC110, FKBP11, CAV3, FZD6, ADGRV1, NLRP9, BTBD3, BHLHE41, HSD17B4, TBL1Y, ADARB1, POU4F3, DPH2,
NCOA3, MTNR1B, ZYX, PDX1, PAPPA2, SETD1B, NUAK1, MAMDC4, CLIC4, MC4R, NXF2B, HS6ST1, NXF2, UGT1A3, CNN2, PRPS1L1, IFI44, DHRS3, DNAJC3, ACTL6A, AKR1A1, PDE4DIP, DLAT, ANKRD34B, USP20,
LIPC, WDFY4, EXOC6B, MOSPD3, GRM3, ONECUT1, LRP4, LRRC17, ANO7, CRYBB2, TOB2, ZXDC, NIBAN3, ASPM, PIAS4, TRIP6, DAZAP1, EFTUD2, DDX24, MYF6, ABCA4, SCGB3A1, AKAP10, LSM7, KCNA7,
GPR155, SLC38A5, NABP2, EN2, AACS, UTS2, CHRM2, ATP2A1, SLC47A2, AMBN, MCTP2, POU4F1, GRIN2D, PRKRA, PRICKLE1, RAP2C, ASF1B, NGLY1, RRAGD, TAMALIN, EGLN2, WRNIP1, RGS19, SLC30A5, MMS19,
DMTF1, CLOCK, APLP1, KAAG1, GNAI3, EGF, TNKS, UNC50, GLUD1, TPRG1L, NKX2-1, POMT2, CTBP1, MEA1, GOLGA1, PTPN5, GPX6, WLS, LIN28B, XKR8, OTUD6B, COPS2, COQ6, TUT4, CEACAM16,
ETF1, ZNF692, SENP3, GABRA5, AIP, APBA3, GPT2, PRKAB2, TNFRSF19, AP5M1, GMFG, TSSK3, USP6, NAPEPLD, PKN3, WNK1, SLC22A5, SLC30A7, PIGC, BEND5, FOXH1, SIX6, MAML2, BPGM, TTC8,
NCDN, NOL9, FGG, WDHD1, RNASEH1, POLR1B, GPX8, PCYT1A, SGCE, ZNF415, TAF7, SMN1, GGCT, RNF138, USE1, KRIT1, CHRNB3, FBXO21, DLX2, GFM1, POSTN, GPR152, NELFE, MIER1, XKR4,
FRMD6, CCM2, GJB4, PDK4, MDGA1, SAA4, GLYATL1, DDX20, STX16, ADAT3, TP53RK, SCRT1, ORC1, CPS1, NSUN5, RPLP1, CACNA1F, IFI35, RGCC, GMNN, MGA, IGHV6-1, NUGGC, UGT1A7, OSCP1,
SMG1, DLG4, HOXC5, ANKRD28, INSL3, NRARP, MNS1, HSD3B7, SNX8, SCN4B, C8orf48, HTR4, TOMM5, NTSR1, UGT1A10, CYP7B1, UGDH, P2RY13, NRG3, NOCT, UGT1A8, AHCYL1, UGT1A5, SULT1A3, DISC1,
MDS2, BCAT2, GARRE1, POLR3A, COA8, CKMT1B, ARHGAP21, IFNA6, ZNF222, UGT1A4, TBC1D10C, CBLB, GNG11, HSD17B6, MAP4K4, PACSIN3, ATP5F1C, MYRIP, MBTPS2, BICD2, TNP2, KPNA3, SRPX, CDK18, SLC39A3,
RPL11, SASH1, KDM2B, CNOT3, SLC25A13, MIDEAS, EDIL3, PLPP5, GJD2, DST, RNF2, TRANK1, GABRG2, LEMD1, LCE1E, TRIM38, SLA2, ZNF239, ZNF233, ATG10, FKBPL, EFHC1, SSH1, ADAMTS1, NCLN,
ATP6V0A4, PAX8, ANXA10, PROKR1, CKMT2, RGPD3, ZNF629, CMTM1, ZNF763, ZNF501, TBCB, CUL3, CAPG, PSD, FBRS, SURF6, ADAM3A, RALY, IL17D, ANK3, TIMM8B, PUS1, AKR1C4, TP53I13, POU5F1,
ASB13, AKR7A3, SEMA3D, ACSBG1, ZNF271P, TPK1, ZNF569, NSMAF, CPZ, CHRM3, RPL5, MGST3, DRAP1, APLF, CSPP1, PTGFRN, ADGRG5, DEFB124, DNAJB8, NXF5, CRIPT, RAB3A, KRT83, TSPY3, PREX2,
LOXL2, TSPY10, AKIP1, HYDIN, MID2, RARS2, SH2D3A, TWF1, SYT1, FBXO11, SMYD3, FGF3, RNF39, DLX6, TMBIM4, MTA1, UGT1A9, IGLV5-48, OSBPL1A, LIMK1, KRT24, DCAF6, DMGDH, NACA3P, DSPP,
CELF4, TRIM3, RFX2, RD3, MLPH, ATP5PF, EGLN3, P2RY4, GALK2, CNTFR, NSMF, NIN, IFT54, CYP4F8, CDY1, ASMT, CHPT1, PAK5, SBNO2, TTC39A, ADCY1, DAPK3, DMTN, CAMK2N2, MIB2,
UBL5, ITPRID2, REG3A, PDXDC1, SLC38A4, YY1AP1, CHRNA5, FZD2, SSPN, ZNF44, PGC, GJC1, WDR13, NR5A2, ULK3, SNRNP40, LAMTOR2, BHMT, MIR185, MTTP, COPA, SLC24A4, CASD1, LMO7, LHX5,
ITGB5, CAD, XCL2, TCIM, UNC13B, NMD3, XYLT1, ASPG, SLC9A3, GPR37L1, ALS2, GCHFR, ZKSCAN1, LST1, UBN1, PLGLB1, HOMER3, RASAL2, DCANP1, FOXQ1, ZC3H12B, RHOV, ADCK2, ENY2, PCDH10,
KCTD7, CACNA1G, LRRK1, SYNJ2BP, MAGEB3, OBSL1, NR4A3, HSPA12B, MSL2, EXOSC1, N4BP2, FMNL3, TCL6, GRK6, ADGRB1, PRPF40B, TLE5, XRCC5, PLCD3, FCSK, CYP3A7, MDFI, DBN1, EXT2, HERC2,
TMEFF1, C1QTNF3, OPTN, ZNF274, HYAL1, HABP4, C1QTNF5, COMMD6, BDH2, SHE, GDA, KIFBP, SCN3B, MMP21, SLC25A3, VAMP2, WFDC1, ARX, RNF146, MSX1, SIRPG, CROT, PDXP, TMEM204, NTNG1,
TANC2, EIF4B, COPZ2, NOTUM, RGS7, PLA2R1, CDCP1, PDLIM2, ADAM21, PPIE, REXO1, PNMT, WNT5B, RGS11, PRKCE, CMIP, LTO1, CXorf66, EPN1, LINGO2, SEL1L3, KLF9, EIF2S2, S100G, OPN3,
ACACA, SLC30A4, IGKV1D-13, PDCD6IP, TWNK, ZNF202, FGD4, PAIP1, P4HA2, ZP2, SSX5, PAPOLB, DLGAP4, PGD, DRD1, PHF21A, ARHGEF28, SLC25A23, ABCA8, HMGCS1, THBS4, ZFYVE27, ZNF436, OS9, PRKCSH,
IMP3, SLC50A1, HCRT, RBM8A, RPS19BP1, TLCD3A, SLC22A13, SLC12A1, KCNMA1, ARHGAP35, KCNH7, SDK1, PPFIA1, RNF17, HIP1R, CAPN1, BRD1, RBBP8, ADI1, TNPO3, DAGLB, SPAG8, HPSE2, ATXN3, CRHR2,
HSD17B1, APCDD1, HSD17B1P1, MSRB1, SRGAP3, SMPX, YBX3, CBLL1, SLC38A2, MIR96, PTP4A2, NEURL1, ST6GALNAC1, MEGF6, FAXDC2, STOM, EMX2, REST, PPP2R2A, NPC1L1, RPL27A, GNB1L, GIPR, RNF128, RAMP2,
CDK5RAP2, RIC3, CHSY1, CDC42BPB, PRDM9, TACC3, NXT1, HHLA2, SDC3, LMAN2, KLF15, RPS7, UBE2L6, ABCC11, OR1E1, TLK2, MAP3K10, TRGV5, H3C13, H3C14, H3C15, P3H1, NDUFS7, OAZ1, TUBAL3,
JMY, WIPF3, TIMM8A, CPEB4, NLGN1, MED14, DEPDC1, ABAT, EP400, CCN4, CPA1, PGAP2, PEA15, API5, MFAP2, TMEM9B, SLC7A5P2, NEK3, A1CF, ATP6V1G2, NLGN3, SLC6A20, LAMA3, BLTP1, GLMN,
MAFF, JARID2, RPS6KB2, CYP4F12, FKBP1C, NUPR1, OTX2, CHAC1, RANBP2, CHCHD4, ZNF675, C1orf174, MED17, SUV39H2, DNPH1, TSPYL5, RFX3, PPIP5K1, CORO1B, LTB4R2, ERO1A, PDE10A, ARB2A, CROCC, ASZ1,
TPR, PPP1R10, CABP4, AAK1, INSL6, SLC8A2, LMLN, FOSL2, ORC3, IGLC2, PROM2, LUZP2, EAPP, FLVCR2, CHAD, DERL1, TAF15, SLC25A29, RAMP3, FABP7, COG8, APH1A, SMPD3, RBM26, ARHGAP20,
ZFTRAF1, SPRED1, PISD, BACH1, TMEM106B, DSC1, FCGBP
